PMC5843664-41467 2018 3121 MOESM6 ESM.xlsx-T PX3 down-GeneSymbol
Homo sapiens, Enrichr library Rummagene signatures

Study: PMC5843664
Set type: gene sets mined from supplementary tables of open-access papers
Resource: https://rummagene.com/

Labelled down (559):
A4GNT, AADAC, AAMDC, AATF, ABAT, ABCA8, ABCC3, ABHD6, ABI1, ABI3BP, ABRAXAS2, ACAD8, ACAT2, ACOT1, ACOT11, ACOT13, ACOT2, ACOT8, ACOX2, ACSF2, ACSM3, ACSS1, ACY3, ADH1A, ADH1B,
ADH1C, ADH7, AFMID, AGPAT1, AKR1B10, AKR1B15, AKR1C1, AKR1C2, AKR1C3, AKR1C4, AKR7A2, AKR7A3, AKR7L, AKT1S1, ALCAM, ALDH1A1, ALDH3A1, ALDH5A1, ALDH6A1, AMT, ANK2, ANK3, ANKS4B, ANP32A, ANP32CP,
ANXA10, ARHGAP12, ARHGEF37, ARL2BP, ARPC1A, ASPA, ATP4A, ATP4B, ATP5F1C, ATP6V1D, ATP7A, ATP8B1, AUH, B4GALNT3, BCAS1, BCAS3, BCKDHA, BCL2L14, BCL2L15, BCS1L, BDH1, BDH2, BIN3, BLOC1S3, BPHL,
BPIFB1, C2CD5, CA13, CA2, CA3, CA9, CADM1, CAPN8, CAPN9, CAVIN2, CAVIN3, CBR4, CC2D1B, CCDC25, CCDC93, CD36, CDC42BPA, CDC42EP1, CDC50B, CDC73, CDH1, CDHR2, CES3, CFD, CFL2,
CGGBP1, CHDH, CHGA, CHGB, CHMP1B, CHMP5, CHP2, CISD3, CKB, CLCA1, CLDN18, CMBL, CNN1, CNRIP1, COBLL1, COL28A1, COL6A5, COMMD10, COPS7A, COQ3, COQ5, COQ6, COQ7, COQ9, CORO2A,
CPE, CRADD, CRBN, CST3, CTH, CTNNA1, CTNND1, CTSE, CXADR, CYP2C18, CYP2S1, CYP3A5, CYP4F11, CYP4F12, CYP4F2, DCAF11, DCAF8, DCLK1, DCTN4, DCXR, DDB2, DDX60, DEPTOR, DES, DHRS11,
DHRS3, DHTKD1, DLG1, DLG3, DMD, DNAJB9, DNAJC19, DNAJC2, DOLPP1, DTNA, ECHDC2, ECHDC3, ECI2, ECSIT, EEF1A2, EEPD1, EFNB2, EHHADH, ELF1, EMC8, EMILIN3, ENPP2, ENTPD5, EPB41L1, EPN3,
ERICH5, ESRP2, ETNK1, EXOSC4, EXOSC6, FA2H, FAAH, FABP4, FAM3B, FAM3D, FARP2, FBP1, FBP2, FBXL8, FBXO2, FCGBP, FDXR, FER1L6, FGGY, FIBP, FKBP3, FMN1, FOLR2, FOLR3, FUT2,
FUT2BP, FUT9, GALE, GALNT12, GALNT6, GAMT, GAP43, GAST, GATA6, GCG, GCNT1, GDPD1, GDPD3, GFM2, GIPC2, GIPC3, GKN1, GKN2, GNG7, GOLPH3L, GPD1L, GPT, GPX2, GSKIP, GSTM1,
GSTM2, GSTM5, H1-0, H1-10, HAAO, HAPLN1, HDDC2, HDDC3, HDGFL3, HDHD3, HGD, HINT2, HMGCS2, HMGN5, HPGD, HSD17B2, HSD17B8, HSPB6, ICA1, IDH3G, IGF2BP2, IGFBP2, IL1RN, IRAG1, IRF4,
IRF6, ISOC2, ITFG1, ITGA8, ITGA9, ITIH5, ITPKA, IWS1, JCHAIN, KANK1, KANK2, KBTBD11, KCTD14, KHK, KHNYN, KIAA0513, KLC4, KRAS, KRT20, L1CAM, LDB3, LDHD, LHPP, LIMS2, LIPF,
LIPH, LMOD1, LPCAT4, LPIN2, LSM4, MACROD1, MACROH2A2, MAGI1, MAMDC2, MAOA, MAOB, MAP2K6, MAP7, MAPRE3, MCAT, MCCC1, MCEE, ME1, MGAT3, MICOS13, MINDY1, MLPH, MMAA, MOGAT2, MPP7,
MRPL1, MRPL13, MRPL16, MRPL21, MRPL27, MRPL3, MRPL4, MRPL40, MRPL41, MRPL47, MRPS23, MRPS6, MRPS7, MRRF, MSMO1, MST1R, MT-ATP8, MTIF2, MTMR10, MTTP, MUC5AC, MUC6, MVB12A, MVD, MVK,
MYO1A, MYO5B, MZB1, NAA11, NCAM1, NCK2, NDUFA6, NDUFA7, NDUFB7, NDUFB9, NDUFS4, NDUFS5, NDUFS6, NDUFS7, NEGR1, NFS1, NGEF, NHP2, NHSL3, NLRP6, NMRAL1, NQO1, NTPCR, NUBPL, NUDT12,
OARD1, OGN, OLFML1, OLFML3, OSBPL7, OTC, OXR1, OXSM, PABPC4, PABPN1, PAM, PBLD, PCCA, PCCB, PCK1, PCSK1N, PCYT2, PDCD4, PDIA2, PDIA5, PDK1, PDK2, PDXP, PDZD11, PDZK1,
PDZK1P1, PGC, PHACTR2, PHYHD1, PHYKPL, PIR, PLCB4, PLCD1, PLEKHA6, PLEKHA7, PLEKHF2, PLIN1, PLIN4, PLXNA2, PM20D2, PMVK, POLDIP3, POLR2C, PPP1R1B, PRKAR2B, PRPH, PSAPL1, PSCA, PTER, PTGR1,
PTGR3, PYGM, PYROXD2, QTRT1, RAB27B, RABL3, RALBP1, RAP1GAP2, RARRES2, RASAL1, RBBP9, RBM47, RBP2, RDH10, RDH12, REG3A, REG3G, REP15, REPS2, RGN, RNASE1, RNASE4, RPL21, RPL22, RPL23,
RPL24, RPL27, RPL27A, RPL30, RPL31, RPL35A, RPL36, RPL38, RPL7A, RPL8, RPL9, RPRD1A, RPS15, RPS16, RPS18, RPS20, RPS27A, RPS27L, RPS6KA5, RTF1, RWDD1, S100B, SACK1E, SARDH, SBDS,
SCG2, SCG3, SCG5, SCGN, SCIN, SCO1, SCO2, SCOC, SDCBP2, SDR39U1, SELENBP1, SELENOH, SEPHS2, SEPSECS, SGSM3, SH3BGRL2, SHMT1, SHROOM3, SIRT5, SLC27A1, SLC39A5, SLC4A4, SLC5A5, SLC6A19, SLC7A8,
SLC9A1, SMARCB1, SMDT1, SMPD3, SNAPIN, SNCG, SNRPE, SNTB1, SOD3, SORBS1, SORBS2, SPATA20, SPINK1, SPRYD4, SRP14, SRP19, SSPN, ST6GALNAC1, STARD10, SUCLG1, SULT1B1, SULT1C2, SULT2A1, SYNM, SYNPO2,
SYTL1, SYTL2, TAF10, TAX1BP3, TCEA3, TESC, TFAM, TFF1, TFF2, THTPA, TIMM9, TJP2, TJP3, TKFC, TMLHE, TMOD1, TMPRSS15, TNIK, TNXA, TNXB, TOM1L1, TP53RK, TPD52L1, TPPP3, TRIM2,
TRIM3, TSLIG1, TSLIG3C, TSTD1, TTC38, TTC39A, TUBB4A, TUBG1, TXNL4A, UBE2R2, UGDH, UGT1A10, UGT1A6, UGT1A7, UGT1A8, UGT1A9, UGT2A3, VAT1L, VILL, VMAC, VSIG1, VSIG2, WARS2, WASL, WDR13,
WDR24, WDR37, WDR59, WDR70, WIPF2, XDH, XYLB, ZC3HAV1L, ZG16
